Organism: Drosophila melanogaster
Source: FlyBase phenotype annotations (phenotypic class, or the anatomical structure affected)

Genes whose perturbation gives this phenotype (9):
- hb (hunchback): hb<8> PMID:9376318
- Scr (Sex combs reduced): Scr<hs.PP> PMID:10322642; Scr<hs.PG> PMID:8095481; Scr<hs.PP> PMID:9362475; 1 more
- Pcl (Polycomblike): Pcl<1> (germline clone)
- sxc (super sex combs): sxc<1>
- nub (nubbin): nub<hs.PC> PMID:8518192
- Ubx (Ultrabithorax): Ubx<mABP> PMID:1680676; Ubx<hs.PG> (heat sensitive) PMID:1687461; Ubx<ΔQA> (ectopic) PMID:16267091; 1 more
- Sce (Sex combs extra): Sce<1> (germline clone)
- Scm (Sex comb on midleg): Scm<1> (germline clone); Scm<D2> PMID:2511424
- hry (hairy): hry<41> PMID:17246301

Further genes annotated to more specific terms (65):
- abd-A (abdominal A)
- Abd-B (Abdominal B)
- amon (amontillado)
- Antp (Antennapedia)
- Antp::Ubx
- ash1 (absent, small, or homeotic discs 1)
- bek
- C1GalTA (Core 1 Galactosyltransferase A)
- did (diminished discs)
- Dis3l2 (Dis3 like 3'-5' exoribonuclease 2)
- Dll (Distal-less)
- Dr (Drop)
- dsh (dishevelled)
- E(z) (Enhancer of zeste)
- en (engrailed)
- ex (expanded)
- exd (extradenticle)
- f (forked)
- fs(2)mel4 (female sterile (2) maternal effect lethal 4)
- ft (fat)
- ftz (fushi tarazu)
- hth (homothorax)
- htl (heartless)
- hyd (hyperplastic discs)
- Ino80 (INO80 complex subunit)
- InR (Insulin-like receptor)
- insc (inscuteable)
- kis (kismet)
- kn (knot)
- l(2)gd1 (lethal (2) giant discs 1)
- l(2)gl (lethal (2) giant larvae)
- l(2)k04301a (lethal (2) k04301a)
- l(2)k11512 (lethal (2) k11512)
- LanB1 (LanB1)
- mcd (microdiscs)
- mir-1 (mir-1 stem loop)
- mnd (minidiscs)
- mxc (multi sex combs)
- myo (myoglianin)
- N (Notch)
- nanos (nanos)
- numb (numb)
- Oda (Ornithine decarboxylase antizyme)
- pcm (pacman)
- Pen (Pendulin)
- Poxn (Pox neuro)
- prd (paired)
- ptc (patched)
- pygo (pygopus)
- qrt (quartet)
- Raf (Raf oncogene)
- sli (slit)
- SmD3 (Small ribonucleoprotein particle protein SmD3)
- ss (spineless)
- Ssdp (Sequence-specific single-stranded DNA-binding protein)
- stout (strung out)
- TfAP-2 (Transcription factor AP-2)
- tkv (thickveins)
- trol (terribly reduced optic lobes)
- tws (twins)
- vah
- vg (vestigial)
- vn (vein)
- Vps2 (Vacuolar protein sorting 2)
- wg (wingless)

Phenotype: larval metathoracic segment
Any metathoracic segment of the larva.
Identifier: FBbt:00001745
Parent terms: is a metathoracic segment; is a larval thoracic segment
Child terms with annotated genes: haltere disc (26); metathoracic leg disc (13); larval metathoracic intersegmental nerve (1); larval metathoracic segmental nerve (1); larval metathoracic sensillum (3); metathoracic dorsal triscolopidial chordotonal organ dch3 (3); metathoracic dorsal trichome (1); metathoracic ventral denticle belt (23); larval metathoracic lateral sensory cluster (1); larval metathoracic ventral sensory cluster group (3); hypodermal muscle of metathorax (9); posterior signaling center of lymph gland primary lobe (1)
